CHCHD3 (coiled-coil-helix-coiled-coil-helix domain containing 3)
Homo sapiens, ChEA3 tissue library, urinary

Content: genes co-expressed with the factor in samples of this tissue

Co-expressed genes (300):
PSMC2, CCT6A, PSMA5, CACYBP, KARS1, CIAPIN1, BNIP1, PHF5A, NUDT5, PSMA1, RHEB, STRAP, TIMM23, DNAJC8, PPIA, OLA1, BCCIP, MTERF3, PTTG1, MDH2, RAN, HMMR, SPDL1, SMS, PPIH,
PBK, ZWILCH, MRPL15, HSPD1, DSCC1, PSMD1, MRPL58, PSMD14, XRCC4, TMEM177, ZC3HC1, LRR1, HCCS, VDAC1, XTBD1, UBE2T, PTGES3, MRPS7, VBP1, CKS2, PRDX1, DDX1, ILF2, SUMO1, PRDX6,
MRPL13, TIMCC, BCAS2, CDK4, AATF, DRG1, TTC4, SF3B6, CCDC51, RPL26L1, PRELID1, LSM4, ENOPH1, RTCB, AIMP2, PSMB2, PDZD11, SLBP, TOMM22, PGAM1, XRCC6, SNRNP25, CCT8, CCT4, ATP5MF,
C8orf88, HSPA9, CCT5, PSMA4, NME1, PSMB4, DPM1, STIP1, EIF3I, PLAAT1, FAM241B, PSMD13, NTMT1, FTSJ3, ACP1, RPA3, SNRPD3, NDUFAF2, CCT7, H2AZ1, TRAPPC3, PPM1G, TMEM70, MTFR2, KPNA2,
PPIL1, AURKA, PINX1, GRPEL1, MRPL37, SNRPC, CYCS, ORC5, GTF3A, DBF4, PET117, LRRC42, VDAC2, GPN3, UTP18, RUMY4, UBE2C, POP7, PLRG1, MRPL10, ATIC, HPRT1, FARSB, PSMC3, CCNB1,
PSMB7, EIF5A, SAAL1, MAD2L2, MRPL11, MRTO4, MAPRE1, MRM2, SLC25A13, SKA3, FEN1, SDHAF3, MND1, ALKBH1, RARS1, CCNB2, PYCR1, TK1, DCTPP1, CCNA2, CDC25C, TXNDC12, MRPL45, POLD2, MALSU1,
TIMM22, CENPQ, HSPE1, ATP5PB, GLRX3, PDRG1, GAR1, USP39, CDC123, COQ2, DDX28, EIF2S2, CMC4, CDC23, CUTC, TXN, SAE1, PCNA, POLE3, CDKN3, RFC2, LAS1L, NUFIP1, SNRPB, PSMC1,
PPID, GEMIN8P4, PARK7, RPP40, C8orf33, NUDC, CSE1L, PCMT1, PIMREG, MRPL9, RAET1K, COPS3, POLR2K, ZWINT, PSMB3, OIP5, COPZ1, NUF2, CCT3, MPV17L2, NIF3L1, TTC1, SF3A3, RPA2, REXO4,
MRPL3, SMIM30, MRGBP, STOML2, EIF4H, PRDX4, GARS1, MRPL44, ARMC1, CHCHD2, THOC7, RPF1, ABCF2, BANF1, TSFM, SMKR1, EEF1E1, JPT2, CLP1, COPRS, NR2C2AP, NSDHL, PAICS, NUDCD1, TSLIG3A,
KNSTRN, POC1A, HAX1, TIMM10, DPH2, MAIP1, PSMB5, CENPA, PWP1, SNRNP40, ARPC1A, ERAL1, BRIX1, NDUFAF4, CBX3, RAD51, CKS1B, RTN4IP1, NHP2, NOLC1, UQCRH, GLRX2, CHAC2, THOC3, NDUFS5,
TMEM183A, PFDN4, SKA2, CENPH, ASF1B, TMEM14B, TARS1, TMEM126B, PRPS1, SNRPB2, PES1, TSN, PSMB1, KIF4A, ERH, DTL, CHCHD4, PRDX3, PA2G4, PREB, ASNSD1, RAE1, CDK5, LRRC59, PCGF6,
NUTF2, DPM2, RACGAP1, C1QBP, PSRC1, CDK1, EMC8, TRIAP1, BTF3L4P2, TMEM106C, CHCHD1, TCP1, C9orf40, MAD2L1, HAT1, SSBP1, ISOC1, NPM3, HPF1, RNASEH2A, NSL1, LSM10, KIF2C, VPS25, COPS6
